GO term: dAMP kinase activity
Species: Macaca mulatta
Database: Gene Ontology annotations
Description: Catalysis of the reaction: dAMP + ATP = dADP + ADP.
Identifier: GO:0047506
Synonyms: (deoxy)adenylate kinase activity
Parent terms: is a deoxynucleoside phosphate kinase activity, ATP as phosphate donor
Aspect: molecular function
Evidence codes: IEA electronic annotation

Genes annotated directly (2):
- CMPK1 (cytidine/uridine monophosphate kinase 1): enables, IEA
- AK1 (adenylate kinase 1): enables, IEA
